Organism: Homo sapiens
Source: DisGeNET, curated associations
Class: Neoplastic Process

Associated genes (6):
- DCC (DCC netrin 1 receptor): score 0.30; CGI; 0 papers
- EGFR (epidermal growth factor receptor): score 0.30; CGI; 0 papers
- RNF6 (ring finger protein 6): score 0.30; CGI; 0 papers
- TGFBR2 (transforming growth factor beta receptor 2): score 0.30; CGI; 0 papers
- LZTS1 (leucine zipper tumor suppressor 1): score 0.30; CGI; 0 papers
- WWOX (WW domain containing oxidoreductase): score 0.30; CGI; 0 papers

Disease: Carcinoma in situ of esophagus
UMLS: C0154059
